Organism: Danio rerio
Source: Gene Ontology annotations
Aspect: biological process
Evidence codes: IEA electronic annotation; ISS sequence or structural similarity

Genes annotated directly (2):
- kat2b (lysine acetyltransferase 2B): involved in, ISS
- saxo6 (stabilizer of axonemal microtubules 6): involved in, IEA; ISS

GO term: negative regulation of centriole replication
Any process that stops, prevents, or reduces the frequency, rate or extent of centriole replication.
Identifier: GO:0046600
Synonyms: down regulation of centriole replication; down-regulation of centriole replication; downregulation of centriole replication
Parent terms: is a negative regulation of centrosome duplication; is a regulation of centriole replication; is a negative regulation of organelle assembly
Regulates: negatively regulates centriole replication
